Organism: Mus musculus
Source: Alliance of Genome Resources curated wild-type expression
Aspect: anatomical structure

Genes expressed here (8):
- Tbx4 (T-box 4): (TS26, RNA in situ) PMID:22223620
- Axl (AXL receptor tyrosine kinase): (TS28, knock-in reporter)
- Tbx5 (T-box 5): (TS26, RNA in situ) PMID:22223620
- Tbx3 (T-box 3): (TS26, RNA in situ) PMID:22223620
- Ar (androgen receptor): (TS27, immunohistochemistry) PMID:26598695
- Prkd2 (protein kinase D2): (TS26, RNA in situ) PMID:16377259
- Tbx2 (T-box 2): (TS26, RNA in situ) PMID:22223620
- Ppard (peroxisome proliferator activator receptor delta): (TS28, knock-in reporter)

Further genes annotated to more specific terms (9):
- Ackr4 (atypical chemokine receptor 4)
- Acta2 (actin alpha 2, smooth muscle, aorta)
- B3galt2 (UDP-Gal:betaGlcNAc beta 1,3-galactosyltransferase, polypeptide 2)
- Col1a1 (collagen, type I, alpha 1)
- Efemp2 (epidermal growth factor-containing fibulin-like extracellular matrix protein 2)
- Gabbr1 (gamma-aminobutyric acid type B receptor subunit 1)
- Kdr (kinase insert domain protein receptor)
- Pgr (progesterone receptor)
- Srd5a2 (steroid 5 alpha-reductase 2)

Structure: glans penis
The glans penis (glp) (syn: penile glans) (TS:25-TS:28) is the distal part of the penis. The glans penis lies internally within the preputial space and externally is completely surrounded by the prepuce. The glans can be exposed when the prepuce is retracted. The distal part of the penile urethra is located within the glans penis. From TS:25-TS:27, is comprised of skin and mesenchyme of glans penis. At TS:28, is comprised of corpus cavernosum glandis (two, linear corpora cavernosa, dorsally and ventrally located within the glans penis), corpus cavernosum urethra (linear erectile tissue ventral to the urethra), male urogenital mating protuberance (MUMP), os penis and lamina propria (stroma or connective tissue) and covered with skin. The glans penis is comprised of regions; the MUMP ridge (which encircles the glans and is comprised of a ridge (distal) and a groove (proximal) the MUMP ridge groove), and proximal to the ridge is the glandular ridge. The urethral meatus (the opening of the male penile urethra) is located at a ventral midline cleft in the MUMP ridge close to the distal tip of the glans penis (~1mm from the tip).
Identifier: EMAPA:18988
Parent terms: part of penis
Child terms with annotated genes: os penis (4); corpus cavernosum of glans penis (6); mesenchyme of glans penis (2)
